Transcription factor: ZSCAN18 (zinc finger and SCAN domain containing 18)
Species: Homo sapiens
Database: ChEA3 tissue library, lymphatic
Content: genes co-expressed with the factor in samples of this tissue

Co-expressed genes (300):
SIN3B PPP1R12C DMPK GIGYF1 MYO15B GABBR1 RXRB IKBKB PAN2 GGT7 PPP3CB STAT6 CBX7 SNRNP70 WFDC1 DDX51 ADAM33 EGFL8 CLASRP TFEB P2RX1 ROBO3 FHIP2B ZNF783 DMWD
PKD1P1 CIC PPP1R21 REV1 NPIPA1 OGA LRCH4 GHDC IL11RA UNK SETD1A ILKAP CIRBP LGI4 JAM3 BEND5 FAM193B PHYHD1 ZNF251 PTOV1 RERE CCDC9 RNF122 PKD1P6 SYNGR1
PRCD PARP6 RBBP6 FAAP20 PRKD2 PDZRN3 DCAF15 RGL2 IFFO1 FKBP8 SOX10 RASGRP2 TTC21A MAP3K14 EHBP1L1 RTEL1-TNFRSF6B KMT2B POU6F1 TMEM259 ZSCAN4 C1orf54 ZNF865 ANKDD1A MLXIP CD19
HEXD KCNK7 INO80E CHKB MIDN MOB2 SPEG FLYWCH1 PCSK7 PNPLA7 SRL TPM2 AOC3 MINK1 IRF3 CPXM2 MAPK8IP3 PPP6R2 ANKLE2 CCDC88B CCDC154 FHL1 NSMCE4A TUBGCP6 VILL
FUS LENG8 LCN10 KDM4B CHRDL1 PRELP CCDC3 LZTR1 TNK2 PIGG AMY2B ZMYM6 SUN1 PHF1 ADGRB1 MPPE1 LTBP3 HSPB7 EIF2B5 MYO9B LYRM9 KAT2A TNNT3 NCOR2 COX7A1
DBNDD2 MAP3K11 ADCY5 FBRSL1 HSF1 CYBRD1 GDPD3 ZNF439 ARHGEF1 AHSA2P GNAL SKI ZNF83 FAM149A RGMA CAP2 IGFBP6 RNF220 PHYHIP MXRA8 ACACB DNM2 TARBP1 GSTM5 VEGFB
LCN6 SYMPK RNF112 NISCH HMG20B CRYAB FBXW4 CD300LG VIT BLK RABEP2 MLLT6 AKAP8 PKIG NRIP2 ACAD11 TFAP4 ANXA11 KAT8 CCNL2 MAP4K2 RCAN2 CDK11A PLN ANGPTL1
BTBD2 MFAP4 SMIM5 RUSF1 SOX15 REXO1 FBRS SH3GLB2 NPHP3 DERL3 SBF1 PPP1R14A PLK3 MAP3K10 SECISBP2 SORBS1 AKAP8L RALGDS KCNMB1 TBC1D9B CCDC61 CYYR1 H1-9P RBM6 SNCG
PACS2 BCL2L2 COL6A2 FBLN1 CLEC3B OLFML1 TLE5 RAPGEF3 BRD9 ZNF276 FGD2 CYP4B1 C1QTNF1 METTL21A TAMALIN ATP13A1 HVCN1 EBF2 SH2B1 HNRNPA0 PRRC2B EML3 TMEM47 PLXNA3 TMEM86B
ATP2A3 SF1 LIMS2 PTBP2 ZNF513 CPSF7 MYOCD MED26 FNBP4 RP11-958N24.1 ABCA9 TAF1C NTRK3 SRF ITGA7 TNFSF12 IRAG1 ZNF362 DTNA EGR1 TMEM175 GDF10 RNF44 CTSF ABCA8
ATN1 MIB2 WDR59 CDAN1 MARK3 CDC16 ANKRD29 NUPR1 BOC DPH1 CXCL14 PARM1 ELN MYOZ1 RP11-481H12.1 ARGLU1 B4GALT7 XG SV2B RAB11FIP3 ZCWPW1 SLC25A28 ZFAND5 MICAL3 CARS2
TNXB MMP28 PCOLCE2 ENGASE SOD3 SNAPC4 ID4 WDR27 FAM13C ATP1A2 HSPB8 ZFYVE21 TCOF1 ITIH5 PARVG KLF4 KLHL30 DUSP26 DPEP2 TJAP1 LUC7L SLC26A10P CASQ2 TCEAL7 ASXL1
